Organism: Drosophila melanogaster
Source: Gene Ontology annotations
Aspect: cellular component
Evidence codes: IBA biological aspect of ancestor; IEA electronic annotation

Genes annotated directly (3):
- CG4866 (uncharacterized protein): part of, IBA
- CG11920 (uncharacterized protein): part of, IBA; IEA
- CG13097 (uncharacterized protein): part of, IEA; IBA

GO term: Mpp10 complex
A protein complex that forms a subcomplex of the 90S preribosome. In S. cerevisiae, it is composed of Mpp10p, Imp3p and Imp4p.
Identifier: GO:0034457
Parent terms: is a nuclear protein-containing complex; part of nucleolus; part of 90S preribosome
